Set: FAT3
Species: Homo sapiens
Database: Enrichr library BioPlex 2017
Set type: proteins that physically interact with the named protein or belong to its complex
Resource: http://bioplex.hms.harvard.edu/

Genes (18):
- RRM2 (ribonucleotide reductase regulatory subunit M2)
- PSG1 (pregnancy specific beta-1-glycoprotein 1)
- DCDC2B (doublecortin domain containing 2B)
- SIRT6 (sirtuin 6)
- C16orf46 (chromosome 16 open reading frame 46)
- XCL1 (X-C motif chemokine ligand 1)
- IL17RE (interleukin 17 receptor E)
- CLBA1 (clathrin binding box of aftiphilin containing 1)
- DDX39A (DExD-box helicase 39A)
- AKT2 (AKT serine/threonine kinase 2)
- DKKL1 (dickkopf like acrosomal protein 1)
- PPIAL4G (peptidylprolyl isomerase A like 4G)
- XAGE1A (X antigen family member 1A)
- RPL28 (ribosomal protein L28)
- ODAPH (odontogenesis associated phosphoprotein)
- ZBBX (zinc finger B-box domain containing)
- PDGFB (platelet derived growth factor subunit B)
- COMMD2 (COMM domain containing 2)
